Organism: Candida parapsilosis CDC317
Source: Gene Ontology annotations
Aspect: biological process
Evidence codes: IEA electronic annotation

Genes annotated directly (2):
- CPAR2_802500 (uncharacterized protein): acts upstream of or within, IEA
- ROT2 (glucan 1,3-alpha-glucosidase ROT2): acts upstream of or within, IEA

GO term: endoplasmic reticulum mannose trimming
Any protein alpha-1,2-demannosylation that takes place in the endoplasmic reticulum quality control compartment (ERQC).
Identifier: GO:1904380
Synonyms: ER mannose trimming; ER protein alpha-1,2-demannosylation; protein alpha-1,2-demannosylation in endoplasmic reticulum; protein alpha-1,2-demannosylation in endoplasmic reticulum quality control compartment; protein alpha-1,2-demannosylation in ER; protein alpha-1,2-demannosylation in ER quality control compartment
Parent terms: is a protein alpha-1,2-demannosylation
